Experiment (factor, PMID, method, cell type, species): CDX2 20551321 CHIPSEQ CACO2 HUMAN
Species: Homo sapiens
Database: ChEA3, literature ChIP-seq library
Content: genes bound by the factor in one published ChIP-seq study

Putative targets (463):
AASDHPPT, ABCC3, ABHD11, ABR, ACOXL, ACTG1, ACTN4, ACTR3, ACVR1B, ADA2, ADAMTS14, ADGRG1, ADGRG6, ADGRL2, ADORA2B, AGAP1, AGR3, ALG10, AMACR, ANK1, ANO4, AP1B1, APOA4, ARHGAP17, ARHGEF10L,
ARHGEF12, ARHGEF18, ARID1A, ARID2, ARID3A, ARL14, ARL4C, ARL4D, ARL5B, ARPC2, ASCC1, ATE1, ATIC, ATL2, ATP11B, ATP8B1, ATP9A, AUH, AXIN2, BAIAP2, BCAS1, BCL11B, BCL2L1, BCL2L11, BCL9L,
BFAR, BICRA, BID, BIN1, BLCAP, BOLA2, BRD2, BUB3, C20orf203, CA4, CACNA1G, CALCOCO2, CALM2, CARD10, CARMIL1, CCN5, CCND1, CCNL1, CD58, CD9, CDH4, CDK5RAP1, CDK5RAP3, CDX1, CDX2,
CEACAM5, CEACAM6, CEBPA, CERS6, CES1, CFC1, CGNL1, CHST3, CIMIP5, CITED2, CLDN4, CLIP1, CMIP, CNKSR1, CNNM4, COBL, COL13A1, COL5A2, COPS2, COPS7A, COPS7B, COQ2, COX20, CPLANE1, CPQ,
CTSB, CXXC5, CYP2A7, CYRIA, CYTOR, DDIT4, DDX47, DENND5B, DHRS3, DHX35, DLC1, DLG5, DLGAP1, DNM1L, DOCK9, DPP4, DPYSL3, DRC8, DSCAML1, DUSP6, EDN1, EEA1, EFEMP1, EGFR, ELF3,
EMX2, ENC1, EPB41L4B, EPCAM, EPS8, ERC1, ERCC5, ERI3, ETS1, EVPL, EXOC6, EXOSC5, FAM222A, FAR2, FBXO3, FGF3, FGFR3, FGFR4, FGL1, FOXA2, FOXP1, FZD5, GABRB2, GADD45A, GARNL3,
GATA5, GATA6, GGH, GIP, GLRX3, GLS, GMEB2, GPA33, GPR39, GPR84, GPRC5A, GRAMD1A, GRAP, GRIK4, GSTP1, H2AC18, H2BC9, H3C14, HAAO, HACD2, HAND1, HECW2, HES1, HINT1, HK1,
HKDC1, HNF1B, HNF4A, HOXA3, HOXA4, HOXA5, HOXB4, HOXB5, HOXB6, HOXB9, HOXC11, HOXC4, HOXC5, HOXC6, HOXC8, HRES1, HS1BP3, ID1, IDH1, IER5, IGSF3, IL6R, IL6ST, INO80D, INTS4,
IRF2BP2, IRF8, IST1, JUN, KAZALD1, KCNIP2, KCNMA1, KLF14, KLF4, KLHL42, KRT19, KRT8, LACC1, LAPTM4A, LBR, LEMD3, LETM1, LGALS3BP, LGALS8, LIMA1, LIMS3, LINC00173, LINC00311, LINC00336, LINC02914,
LINC03040, LRP5, LRP6, LRRC37A, MACROH2A1, MAIP1, MALL, MAN1C1, MANSC1, MC2R, MED13L, MED9, MEP1A, MFSD2A, MGAM, MGAT4A, MLF2, MN1, MOGAT2, MRPL23, MRPL3, MRPL48, MSANTD4, MSI2, MUC13,
MUC2, MYC, MYCN, MYEOV, MYL10, MYO1B, MYT1, NAB1, NAT8, NAV2, NCAM2, NECTIN1, NECTIN4, NEDD9, NEURL1, NFATC2, NFE2L2, NHEJ1, NHP2, NIFK, NIP7, NMNAT2, NOS2, NOTCH2, NPY4R,
NR2F2, NR3C1, NR6A1, NSMCE1, NSUN3, NTF3, NUAK2, OPCML, OR4N4, P2RY2, PAK1, PARP11, PBLD, PCK1, PDE4DIP, PDE6A, PDE9A, PDZK1, PEX3, PHACTR1, PHACTR2, PHB1, PHYHIPL, PIGR, PIK3R1,
PIM1, PIP4P1, PITX1, PKIG, PKP2, PLA2G4F, PLB1, PLCG1, PLD5, PLEKHB1, PMEPA1, PNKD, PNPT1, POFUT1, POU2AF1, PPARGC1B, PPP1R14C, PRDM16, PRDX6, PRELID2, PRODH, PRR15L, PTK2B, PTP4A1, PTPN1,
PTPN18, PTPRN2, R3HDML, RAB30, RALB, RAPH1, RBBP8, RBL1, RBM34, RBM39, RBM47, RFX7, RGS7, RHOU, RHPN2, RIN2, RIN3, RND1, RNF32, RNF7, ROPN1L, RPGRIP1L, RPLP1, RPS26, RPS29,
RTN4R, SALL4, SAR1B, SATB2, SCARB1, SCGB1C1, SDC4, SGK1, SH3PXD2A, SHH, SIPA1L3, SKAP1, SLAMF9, SLC12A2, SLC25A16, SLC25A36, SLC32A1, SLC35E3, SLC39A11, SLC43A2, SLIT2, SMAD3, SMIM3, SMN1, SMNDC1,
SMYD3, SNAP23, SNHG29, SNX11, SOWAHA, SOX4, SP2, SPAG9, SPARC, SPDYE1, SPEN, SPINT1, SPON1, SPRY1, SPRY2, SPTBN1, SRC, SRI, SRP9, SRSF8, ST14, STAG1, SUCNR1, SULT2B1, SUN1,
TAAR9, TAC4, TAPT1, TBC1D16, TBL1XR1, TCERG1, TCF12, TCF20, TERT, TFF2, TGM2, TH, THAP1, TJP1, TLX1, TMC7, TMCC1, TMEM105, TMEM106C, TMEM144, TMEM174, TMEM37, TMEM41A, TMEM60, TMPRSS4,
TNFAIP3, TOB1, TOMM7, TPTE, TRIM2, TRIO, TTBK1, TTC1, UBAC2, UBIAD1, UBR2, UBXN1, UNC5B, UPK3A, USP12, USP3, UST, UTP3, VAV2, VDAC1, VEGFA, VWF, WWOX, YAP1, ZC3H15,
ZFP36L2, ZFP64, ZKSCAN1, ZMIZ1, ZMYND8, ZNF226, ZNF25, ZNF512B, ZNF608, ZNF703, ZNG1B, ZSCAN20, ZSWIM2
